MRTFB (Homo sapiens): relations recorded in curated interaction databases

MRTFB interacts with ACTB (BioGRID) [PMID 35271311]; ACTC1 (BioGRID) [PMID 30890647]; ACTG1 (BioGRID) [PMID 35271311]; BAG2 (BioGRID) [PMID 33961781]; BCL7A (IntAct/BioGRID) [PMID 28514442, 33961781]; BMI1 (IntAct) [PMID 34316702]; CCNF (BioGRID) [PMID 33729478]; CDH1 (BioGRID) [PMID 25468996]; CLTA (BioGRID) [PMID 35271311]; CYLD (BioGRID) [PMID 31762063]; DYRK2 (IntAct) [PMID 32707033]; EEA1 (IntAct/BioGRID) [PMID 29568061]; ESR1 (IntAct/BioGRID) [PMID 31527615]; ESR2 (BioGRID) [PMID 29509190]; FHL2 (BioGRID) [PMID 33961781]; FHL3 (IntAct/BioGRID) [PMID 26186194, 28514442, 33961781]; FRG1 (BioGRID) [PMID 35831314]; GBF1 (BioGRID) [PMID 31519766]; H2BC21 (IntAct/BioGRID) [PMID 30021884]; HDAC1 (BioGRID) [PMID 34709266]; HNRNPL (BioGRID) [PMID 28611215]; HOOK1 (BioGRID) [PMID 28718761]; HSPA1A (BioGRID) [PMID 32687490, 33961781]; HSPA1B (BioGRID) [PMID 32687490, 33961781]; HSPA7 (BioGRID) [PMID 32687490, 33961781].
MRTFB interacts with HSPA8 (BioGRID) [PMID 32687490]; HUWE1 (BioGRID) [PMID 25147182]; IMPDH2 (BioGRID) [PMID 34079125]; KBTBD4 (BioGRID) [PMID 33417871]; KDM1A (BioGRID) [PMID 34709266]; KDM3A (BioGRID) [PMID 17991879]; KPNA4 (IntAct/BioGRID) [PMID 35044719]; LTN1 (BioGRID) [PMID 29540532]; MAPK1 (IntAct/BioGRID) [PMID 31980649]; MCRS1 (HPRD) [PMID 14565952]; MRTFA (IntAct/BioGRID) [PMID 14565952]; NAA40 (BioGRID) [PMID 33916271]; NCOA3 (BioGRID) [PMID 17360478]; NCOR2 (IntAct) [PMID 35044719]; NDN (IntAct/BioGRID) [PMID 32529326]; NHLRC2 (BioGRID) [PMID 30397336]; NUP43 (BioGRID) [PMID 26912792]; ODF2 (IntAct) [PMID 35709258]; PHF21A (BioGRID) [PMID 34709266]; PRKN (BioGRID) [PMID 35256949]; RBM15 (BioGRID) [PMID 14565952]; RCOR1 (BioGRID) [PMID 34709266]; RNF41 (BioGRID) [PMID 29560723]; SEC62 (BioGRID) [PMID 32788342]; SMAD1 (BIND/IntAct/BioGRID) [PMID 15231748].
MRTFB interacts with SMAD7 (BIND/IntAct/BioGRID) [PMID 15231748]; SRF (IntAct/BioGRID/HPRD) [PMID 12397177, 14565952]; STK38L (IntAct) [PMID 30108113]; SVIL (BioGRID) [PMID 20309963]; TP53 (IntAct) [PMID 20227041]; TRIM67 (BioGRID) [PMID 36215168]; VCP (BioGRID) [PMID 29540532]; VIRMA (BioGRID) [PMID 29507755]; XPO1 (BioGRID) [PMID 26673895]; XRCC6 (BioGRID) [PMID 30585729]; ZRANB1 (BioGRID) [PMID 35944360].